# X-Linked Lissencephaly

Organism: Homo sapiens
Source: Harmonizome dataset DisGeNET Gene-Disease Associations
Set type: disease
Association: gene-disease associations curated from genetic association studies
Measurement: genetic association by data aggregation from genome-wide association and other genetic association studies

Genes (14):
- GCHFR (GTP cyclohydrolase I feedback regulator)
- CDK5 (cyclin dependent kinase 5)
- MNAT1 (MNAT1 component of CDK activating kinase)
- FCN2 (ficolin 2)
- DCX (doublecortin)
- MNT (MAX network transcriptional repressor)
- ANXA1 (annexin A1)
- LOC105375355
- CDK5R1 (cyclin dependent kinase 5 regulatory subunit 1)
- ARX (aristaless related homeobox)
- IL12A (interleukin 12A)
- CDCA5 (cell division cycle associated 5)
- FLNA (filamin A)
- PAFAH1B1 (platelet activating factor acetylhydrolase 1b regulatory subunit 1)

Link: https://www.disgenet.org/browser/0/1/0/C1848199
